meprin A complex
Sus scrofa, Gene Ontology annotations

A protein complex that is located in the cell membrane, and is involved in the metabolism of peptides, including neuropeptides. The complex has metalloendopeptidase activity that catalyzes the hydrolysis of protein and peptide substrates, preferentially on carboxyl side of hydrophobic residues.

Identifier: GO:0017090
Synonyms: PABA peptide hydrolase complex
Parent terms: is a membrane protein complex
Aspect: cellular component
Evidence codes: IEA electronic annotation

Genes annotated directly (1):
- MEP1B (meprin A subunit beta): part of, IEA
